NLI interacting factor
Homo sapiens, Harmonizome dataset InterPro Predicted Protein Domain Annotations

Link: https://www.ebi.ac.uk/interpro/entry/IPR004274
Set type: protein domain
Association: protein-protein domain associations by sequence similarity to domain signatures
Measurement: association by computational motif search

Genes (8):
CTDSP2 CTDSP1 TIMM50 UBLCP1 CTDSPL CTDNEP1 CTDSPL2 CTDP1
